Organism: Homo sapiens
Source: MSigDB 2026.2.Hs, GO biological process

Members (8):
- AMDHD1 (amidohydrolase domain containing 1)
- CARNS1 (carnosine synthase 1)
- HDC (histidine decarboxylase)
- CARNMT1 (carnosine N-methyltransferase 1)
- HAL (histidine ammonia-lyase)
- PRG3 (proteoglycan 3, pro eosinophil major basic protein 2)
- UROC1 (urocanate hydratase 1)
- HNMT (histamine N-methyltransferase)

Gene list: GOBP_IMIDAZOLE_CONTAINING_COMPOUND_METABOLIC_PROCESS
imidazole-containing compound metabolic process
Exact source: GO:0052803
